Organism: Homo sapiens
Source: DSigDB
Evidence: PubChem bioassay activity

Targets (6):
- CYP2C19 (cytochrome P450 family 2 subfamily C member 19): Potency 0.01 uM
- TSHR (thyroid stimulating hormone receptor): Potency 12.5893 uM
- CYP2D6 (cytochrome P450 family 2 subfamily D member 6 (gene/pseudogene)): Potency 0.0631 uM
- CYP1A2 (cytochrome P450 family 1 subfamily A member 2)
- CYP2C9 (cytochrome P450 family 2 subfamily C member 9): Potency 0.0316 uM
- DRD1 (dopamine receptor D1)

Compound: Bergamottin
